Gangliocytoma
Homo sapiens, Harmonizome dataset DISEASES Text-mining Gene-Disease Association Evidence Scores 2025

Set type: disease
Association: gene-disease associations from automated text-mining of biomedical literature
Measurement: association by text-mining

Genes (89):
- GHRH (growth hormone releasing hormone)
- PTEN (phosphatase and tensin homolog)
- SYP (synaptophysin)
- RBFOX3 (RNA binding fox-1 homolog 3)
- PRL (prolactin)
- KIAA1549 (KIAA1549)
- POMC (proopiomelanocortin)
- TBX19 (T-box transcription factor 19)
- KLLN (killin, p53 regulated DNA replication inhibitor)
- GFAP (glial fibrillary acidic protein)
- CHGA (chromogranin A)
- NF1 (neurofibromin 1)
- IDH1 (isocitrate dehydrogenase (NADP(+)) 1)
- MYBL1 (MYB proto-oncogene like 1)
- BRAF (B-Raf proto-oncogene, serine/threonine kinase)
- CRH (corticotropin releasing hormone)
- SST (somatostatin)
- ATRX (ATRX chromatin remodeler)
- ENO2 (enolase 2)
- MTOR (mechanistic target of rapamycin kinase)
- OLIG2 (oligodendrocyte transcription factor 2)
- PIK3CA (phosphatidylinositol-4,5-bisphosphate 3-kinase catalytic subunit alpha)
- AKT1 (AKT serine/threonine kinase 1)
- TP53 (tumor protein p53)
- MEN1 (menin 1)
- GAST (gastrin)
- IGF1 (insulin like growth factor 1)
- SUFU (SUFU negative regulator of hedgehog signaling)
- GAL (galanin and GMAP prepropeptide)
- CD34 (CD34 molecule)
- FGFR1 (fibroblast growth factor receptor 1)
- TSC2 (TSC complex subunit 2)
- PIK3CD (phosphatidylinositol-4,5-bisphosphate 3-kinase catalytic subunit delta)
- PIK3CB (phosphatidylinositol-4,5-bisphosphate 3-kinase catalytic subunit beta)
- PIK3CG (phosphatidylinositol-4,5-bisphosphate 3-kinase catalytic subunit gamma)
- IDH2 (isocitrate dehydrogenase (NADP(+)) 2)
- H3-3A (H3.3 histone A)
- TBCK (TBC1 domain containing kinase)
- SHH (sonic hedgehog signaling molecule)
- TRH (thyrotropin releasing hormone)
- MAP2 (microtubule associated protein 2)
- NKX2-1 (NK2 homeobox 1)
- BMPR1A (bone morphogenetic protein receptor type 1A)
- SSTR2 (somatostatin receptor 2)
- PTCH1 (patched 1)
- GHRHR (growth hormone releasing hormone receptor)
- MYCN (MYCN proto-oncogene, bHLH transcription factor)
- KBTBD4 (kelch repeat and BTB domain containing 4)
- SMARCB1 (SWI/SNF related BAF chromatin remodeling complex subunit B1)
- MYB (MYB proto-oncogene, transcription factor)
- NF2 (NF2, moesin-ezrin-radixin like (MERLIN) tumor suppressor)
- VIP (vasoactive intestinal peptide)
- NOL4L (nucleolar protein 4 like)
- TERT (telomerase reverse transcriptase)
- SDHB (succinate dehydrogenase complex iron sulfur subunit B)
- MN1 (MN1 proto-oncogene, transcriptional regulator)
- NCAM1 (neural cell adhesion molecule 1)
- TSC1 (TSC complex subunit 1)
- H3C2 (H3 clustered histone 2)
- INSM1 (INSM transcriptional repressor 1)
- SDHD (succinate dehydrogenase complex subunit D)
- FAM131B (family with sequence similarity 131 member B)
- ELAVL4 (ELAV like RNA binding protein 4)
- PPY (pancreatic polypeptide)
- SSTR5 (somatostatin receptor 5)
- H3-3B (H3.3 histone B)
- NR5A1 (nuclear receptor subfamily 5 group A member 1)
- CALB2 (calbindin 2)
- NAALAD2 (N-acetylated alpha-linked acidic dipeptidase 2)
- GALR1 (galanin receptor 1)
- SLCO2A1 (solute carrier organic anion transporter family member 2A1)
- CDKN2A (cyclin dependent kinase inhibitor 2A)
- MGMT (O-6-methylguanine-DNA methyltransferase)
- STK11 (serine/threonine kinase 11)
- TACC1 (transforming acidic coiled-coil containing protein 1)
- PRKCA (protein kinase C alpha)
- DMRT2 (doublesex and mab-3 related transcription factor 2)
- POU1F1 (POU class 1 homeobox 1)
- GATA3 (GATA binding protein 3)
- KRT8 (keratin 8)
- FUBP1 (far upstream element binding protein 1)
- GALR2 (galanin receptor 2)
- DEPDC5 (DEP domain containing 5, GATOR1 subcomplex subunit)
- DCX (doublecortin)
- KCNT2 (potassium sodium-activated channel subfamily T member 2)
- CALB1 (calbindin 1)
- H3C3 (H3 clustered histone 3)
- RHEB (Ras homolog, mTORC1 binding)
- MUTYH (mutY DNA glycosylase)
